Organism: Sus scrofa
Source: Gene Ontology annotations
Aspect: cellular component
Evidence codes: IBA biological aspect of ancestor; IEA electronic annotation

Genes annotated directly (1):
- WHRN (whirlin): part of, IBA; IEA

GO term: stereocilia ankle link complex
A complex of proteins that connect growing stereocilia in developing cochlear hair cells, composed of Vlgr1, usherin, vezatin, and whirlin.
Identifier: GO:0002142
Parent terms: is a protein-containing complex; part of stereocilia ankle link
